MKN45
Homo sapiens, Harmonizome dataset CCLE Cell Line Gene CNV Profiles

Human gastric adenocarcinoma, established from the poorly differentiated adenocarcinoma of the stomach (medullary type) of a 62-year-old woman. (BRENDA Tissue and Enzyme Source Ontology, BTO_0001225)

Set type: cell line
Association: gene-cell line associations by copy number variation of gene across cell lines
Measurement: copy number variation by microarray

High copy number (494):
BBOX1, FAM3C, FEZF1-AS1, JRKL, CPED1, FEZF1, WNT16, PTPRZ1, MIR610, NOX4, AASS, ING3, MIR1260B, FIBIN, BDNF-AS, LIN7C, TES, CCDC34, BDNF, SMCO4, CADPS2, KIF18A, JRKL-AS1, LGR4, CCDC82,
TSPAN12, TYR, FOLH1B, NAALAD2, CHORDC1, TRIM77, UBTFL1, TRIM49C, TRIM64B, SNORA1, SNORA40, SNORA32, MIR1304, SNORA25, CEP295, BKGD, SNORD5, SNORA18, SCARNA9, SNORD6, TAF1D, SNORA8, ITGA9, KIF2A, FAT3,
KCND2, FAM86FP, FAM90A1, ST7-AS2, CAV2, CAV1, TFEC, DEUP1, MAML2, NPNT, INTS12, GSTCD, ARHGEF38, MDFIC, FGF14, RNU6-16P, SLC5A12, TMEM174, TMEM171, FCHO2, ANO3, ST7, ST7-AS1, ST7-OT4, MIR3941,
ARMS2, PLEKHA1, PPP1R3A, HTRA1, CAPZA2, RPGR, OTC, MIR4490, MTNR1B, RAB38, GRM5-AS1, CTSC, GRM5, BDP1, PMCHL2, ANKRD7, LSM8, SLC36A4, BTBD16, MIR3666, ATXN7L3B, SATB1, DUSP21, MAOA, NDP,
MAOB, XK, DYNLT3, CYBB, SRPX, MIR3668, CARTPT, ST7-OT3, TET2, PACRGL, WNT2, ASZ1, CXXC4, CFAP47, LOC100132831, CFTR, TRIM49, MCCC2, LRRC70, DIMT1, LINC01281, GPR34, GPR82, NYX, FOXP2,
LOC100507377, DIPK2B, ZNF445, TCAIM, FAM47C, PPP1R2C, MUC15, ARHGEF28, USP9X, DDX3X, MIR218-1, NOTCH1, ZNF860, OSBPL10, MID1IP1, CASK, IPO11, ASL, CRCP, EPN2, FUNDC1, H2AP, LOC339862, THAP2, ZFC3H1,
FAABTP, MRS2P2, TBC1D15, RAB21, B3GNT6, OMP, CAPN5, GDPD4, MYO7A, TPH2, CFHR1, SNORA22, CCT6A2P, LOC493754, LINC00174, GUSB, VKORC1L1, SBDS, TMEM248, ALPG, GTF2IRD1P1, RABGEF1, IL26, IL22, TRHDE-AS1,
CTTNBP2, DIS3L2, MET, ZNF138, ZNF117, KCTD7, ERV3-1, ZNF273, NAP1L3, FAM133A, CCT6A3P, EFHC2, LANCL3, INTS4P2, LOC441242, LUZP2, CCDC81, FZD4, LOC100506368, OR7E2P, PRSS23, BCOR, MPC1L, CXorf38, ATP6AP2,
MED14, WT1-AS, DYRK2, ECEL1P2, STAG3L4, PMS2P4, MIR561, ZNF92, SAXO6, SENP6, WIPF3, TSPAN8, PRRG1, CAND1, MIR548F5, WT1, IFNG, LOC253044, LINGO1, DNAJC15, SNORA70G, RAP1B, MYO6, LOC100507250, PAK1,
KDM6A, LGR5, KCNMB4, ROR1, PTPRB, LYZ, MIR1279, CPSF6, YEATS4, NUP107, BEST3, CCT2, LRRC10, MIR3913-2, MIR3913-1, FRS2, PLK2, TNFRSF21, ADGRF1, IL33R, ENTPD3-AS1, ENTPD3, ZNF619, ZNF621, ZNF620,
RPL14, LINC00511, GULP1, CNOT2, MIER3, ME3, SETD9, HTR1B, HMG20A, DPY19L2P3, MIR550A3, ZNRF2P2, PTPRR, RAB3IP, TRHDE, IMPG1, IL6ST, SLC35E3, IL31RA, PBDC1, IL18R1, ALPP, LOC646762, LINC00673, UVRAG,
COL12A1, TPST1, ENDOD1, SLC39A11, C12orf56, IZUMO1R, HEPHL1, NLRX1, NHERF4, ABCG4, DRC12, VPS11, HINFP, HMBS, H2AX, DPAGT1, C2CD2L, HYOU1, SLC37A4, CBL, PEAK1, SRSF8, GRAPL, ANKRD55, SLIT2,
ACTBL2, EMSY, MAP3K1, COX7A2, LOC100506804, CDC50A, HELB, IRAK3, MED17, XPOT, GPR83, ANKRD49, MRE11, TRAPPC4, RPS25, MIR3656, RPL23AP64, TSPAN7, GPBP1, ASXL3, CWC15, KDM4D, KDM4E, PIWIL4, C11orf97,
FUT4, AMOTL1, LRRC32, SESN3, VSTM5, WNT11, LINC02389, GAPT, THAP12, TENM4, CPM, MDM2, VTA1, TBL1X, ADGRG6, NMBR, FILIP1, LLPH, TMBIM4, LEMD3, TBK1, MIR548Z, MIR548C, TBC1D30, NARS2,
UGGT2, TSKU, GUCY2EP, SKOR1, TMEM51, MIR4465, PANX1, CENATAC, GNS, DNAJC3, FST, FOXR1, VARS1, VWA7, SAPCD1, MSRB3, METTL15, MAP2K5, AIF1, NCR3, LTB, TNF, LST1, SLC66A2, TXNL4A,
HSBP1L1, ACER3, RASSF3, KCNG2, BAG6, SNORA38, PRRC2A, APOM, MPIG6B, CLIC1, DDAH2, MSH5, MSH5-SAPCD1, RPSAP52, WIF1, CTDP1, RBFA, GLYATL3, GPANK1, C6orf47, MIR4646, CSNK2B, LY6G5C, LY6G5B, LY6G6F,
LY6G6E, ABHD16A, LY6G6C, LY6G6D, TRIM64, MAPT, HMGA2, ARHGEF38-IT1, PPA2, HSF2BP, SALL3, GAB2, SYTL5, LINC00908, ZFP1, LDHD, LOC100131655, GRIP1, PHF8, NFATC1, RFWD3, MLKL, FA2H, WDR59, ATP9B,
ZNRF1, FTH1, BEST1, ZNF516, LOC339298, PARD6G-AS1, GALR1, PARD6G, ADNP2, ZNF236, PIGL, RAMP2, RAMP2-AS1, MBP, CNTD1, COA3, VPS25, WNK4, AIMP1, GIMD1, TTC19, FNBP4, TIMM10, MMUT, ZSWIM7,
ADORA2B, NUP160, MED19, UBE2L6, TMX2, MIR3921, ZDHHC5, TBCK, SMTNL1, CLP1, SERPING1, NCOR1, BECN1, SNAPC4, ENTR1, PMPCA, EZH1, CARD9, DNLZ, YPEL4, MIR130A, SCAF11, TMX2-CTNND1, ARID2, C9orf163,
PAEP, CMSS1, FILIP1L, PPP1R26, PPP1R26-AS1, OBP2A, SEC16A, INPP5E, LCN1, PIERCE1, MRPS2, LHX3, TMEM250, NACC2, KCNT1, LCN9, SOHLH1, GLT6D1, LINC01502

Low copy number (1644):
NKAIN3, HERC3, CPA6, PCNX2, DMTN, RHBDF1, RASSF6, MPG, HBM, HBZ, NUDT18, OR2J2, HBA1, HBA2, FHIP2B, HBQ1, NTPCR, HR, YAP1, GRIK4, LUC7L, NPRL3, CFAP299, SEC14L1, SDCCAG8,
PLD5, LOC340357, SNORD92, SNORD53, WDR43, CLIP4, SNTG1, MEX3C, TRMT61B, PCARE, SPDYA, PPP1CB, SNX17, EIF2B4, GTF3C2-AS1, ZNF513, TRIM54, KRTCAP3, FNDC4, MPV17, NRBP1, GCKR, SLC30A3, IFT172, UCN,
DNAJC5G, GTF3C2, FTH1P3, PPM1G, EMILIN1, KHK, PRR30, PREB, ABHD1, SLC5A6, OST4, CGREF1, TCF23, SPATA31H1, CIB4, CIMIP2C, ATRAID, PLB1, CNPPD1, FOSL2, HADHB, SELENOI, RGS11, FAM234A, LURAP1L,
CCDC121, GPN1, SUPT7L, SLC4A1AP, CENPA, MRPL33, YPEL5, AGBL5, TMEM214, MAPRE3, BABAM2-AS1, KCNK3, HADHA, GAREM2, ADGRF3, RBFOX1, KIF26B, RPL6, XKR6, DBH, NAA25, ERP29, TMEM116, TRAFD1, SLC35F6,
RDH14, RBKS, MIR4263, SARDH, GEN1, MSGN1, RAD51AP2, DRC1, ITSN2, TP53I3, FKBP1B, SF3B6, PFN4, CENPO, PTRHD1, WDCP, MFSD2B, OAS1, LHX5, SDSL, CFAP73, SLC8B1, SDS, DDX54, RITA1,
DRC10, TPCN1, PHETA1, MIR664A, SNORA36B, MIR215, MIR194-1, IARS2, LINC02817, ADAM1A, HECTD4, LCLAT1, DPYSL5, NT5C1B, NT5C1B-RDH14, MYO9A, BPNT1, OTOF, SMC6, FAM228A, USP30-AS1, ALKBH2, OAS2, OAS3, DTX1,
RPH3A, PLBD2, SH2B3, MAPKAPK5-AS1, ALDH2, HNRNPU, TSLIG3A, ZNF512, KCTD10, SLC30A10, TBX3, MIR4677, DUSP10, HLX, LINC00954, TTC32, MATN3, OSR1, MIR4757, TOGARAM2, MIR558, MIR4765, ZBTB18, ADSS2, FOXN4,
CNTNAP2, CUX2, RAB10, KIF3C, VSNL1, FAM228B, USP30, UNG, APOB, CYRIA, RASAL1, ADCY3, CEBPZ, SULT6B1, CEBPZOS, FEZ2, LOC100288911, UBXN2A, MUC4, RHOB, PTPN11, MAPKAPK5, MYCN, MYCNOS, COX20,
MYADML, MYL2, VHRT, GIT2, MMAB, UBE3B, EPRS1, SMAD4, EHD3, LAPTM4A, LBH, LOC100271832, WDR7, SPMIP3, MIR1301, DESI2, LINC01341, DTNB, SVOP, DAO, EIF2AK2, NCOA1, FBXO28, DEGS1, MAMDC2,
LOC645949, TBX5, TBX5-AS1, CYP1B1, LOC375196, PRKD3, GPATCH11, QPCT, ACAD10, SYT1, APPL2, NOPCHAP1, C12orf75, C12orf76, ANKRD13A, IFT81, GPN3, VPS29, FAM216A, ATP2A2, RAD9B, ARPC3, TCTN1, ANAPC7, HVCN1,
GDF7, PPP1CC, MVK, FAM222A, FAM222A-AS1, TCHP, MIR4497, TMEM263, CRY1, RIC8B, VN1R5, MIR3916, ZNF669, LINC02897, NLRC4, YIPF4, SPAST, SLC30A6, DPY30, SRD5A2, LRP5L, TMEM70, ELOC, DRC8, PAH,
LINC00485, ASCL1, ZNF496, FLJ39080, MIR2052, OR2C3, GCSAML-AS1, OR2W5, OR2B11, AHCTF1, POMC, DNAJC27, ASXL2, RUMY2, MIR4742, WDR26, LBR, CNIH4, FICD, ISCU, SART3, CORO1C, SELPLG, TMEM119, MIR320B2,
CAPN8, CCDC185, THUMPD2, LINC01122, LHCGR, STON1, FOXN2, PPP1R21, MTA3, HAAO, OXER1, COX7A2L, CDKL4, HNRNPLL, NDUFAF7, VIT, ATAD2B, LINC01126, ZFP36L2, RBM34, MIR4753, STAU2-AS1, LINC01132, BRAP, LOC100505978,
TCP11L2, PPTC7, BROX, FAM177B, MIA3, AIDA, HHIPL2, TAF1A, CDC42EP3, MTARC1, GNPTAB, LDAH, CCDC63, DRAM1, GLTP, SYCP3, TRPV4, MTERF2, ZNF695, NLRP3, ZNF670, ZNF124, RPL7, RDH10, LOC100130301,
UBE2W, LOC339529, COA6, LY96, SRP9, OR2AK2, OR2W3, OR2L8, OR2T8, OR2M1P, MIR5681A, MIR5681B, OR2G3, OR13G1, GCSAML, OR2G2, OR6F1, GDAP1, C12orf42, STUM, ACBD3, MIXL1, LIN9, LEFTY1, PYCR2,
SDE2, LEFTY2, ABCB10, RNF187, DUSP5P1, ACTA1, NUP133, SCCPDH, OR2T29, H2BP1, FCGR1BP, WASHC3, HCFC2, SSH1, NVL, PUM2, MACROD2, CEP170, LINC01354, IRF2BP2, LOC728819, DDX1, DYNC2LI1, KCNG3, TMEM247,
LOC388942, LINC01118, ATP6V1E2, CRIPT, RHOQ, PIGF, LINC02898, MCFD2, PKDCC, GEMIN6, MORN2, DHX57, BEX5, NXF4, GPRASP2, TCEAL6, OR2M5, STRN, SRSF7, MIR1537, B3GALNT2, LOC255654, HEATR5B, KCNS3, CKAP4,
WASHC4, XKRX, NOX1, CSTF2, SPIC, PI15, SLC9A9, AURKAP1, RNU5F-1, C1orf115, MARK1, EXO1, MAP1LC3C, ZNF670-ZNF695, CERS4, TBCE, GGPS1, ARID4B, MIR3922, MIR4671, ZFHX4-AS1, ARHGEF33, NFYB, TERF1, OR14A16,
OR2L2, OR11L1, OR2L1P, PSMD10, IGF1, PRPS1, OR2L5, DNAAF6, RBM41, NT5DC3, BIRC6, OR1C1, ARL1, SPHAR, TAF5L, RAB4A, CCSAP, SLC41A2, JMJD4, ZNF847P, LOC100130093, ITPKB, WNT9A, SNAP47, MIR5008,
GJC2, PRSS38, IBA57, PSEN2, GUK1, C1orf35, MIR3620, MRPL55, WNT3A, ARF1, H3-3A, TRIM17, H2BC26, H2AC25, H3-4, MIR4666A, URB2, DNMT3A, TRAPPC12, RNASEH1, ADI1, RNASEH1-DT, EFR3B, CATSPERE, GLT8D2,
TDG, HSP90B1, UQCC6, MIR3652, NUP37, MIR3125, TP53BP2, CAPN2, ZBTB10, CALM2, SIX3, LINC01121, SIX2, SLC3A1, ABCG5, PPM1B, TAF7L, RPL36A-HNRNPH2, ARMCX4, ARMCX1, HNRNPH2, TIMM8A, BTK, SRPX2, RPL36A,
GLA, LINC01119, ZMAT1, LINC00630, ARMCX5, TMSB15A, GPRASP1, ARMCX5-GPRASP2, GPRASP3, RAB40AL, RMDN1, ATP6V0D2, NID1, ALDH1L2, LYST, ERO1B, TFB2M, CPNE3, HNF4G, LINC00184, CNST, HEY1, NUAK1, GNG4, RFX4,
LOC100287944, SNORA35, MIR1912, MIR1911, MIR1298, MIR448, MIR764, MIR1264, IL13RA2, LUZP4, CHML, COL4A5, LOC100506274, SLC17A8, TRMT2B, TMEM35A, E2F5, CENPI, RBIS, UTP20, MYBPC1, PRDM4, ASCL4, PWP1, RAB3GAP2,
LOC728739, WSCD2, LOC100128573, CAPN14, PMCH, PRKN, WDR35, PEX2, OR2G6, DCAF4L2, OPN3, FH, FABP5, PMP2, FABP12, FABP4, FABP9, PSKH2, OR2L3, TRIM58, TEX13B, TSC22D3, VSIG1, CA1, CA3,
CA2, CA13, LOC400940, HEATR1, LGALS8-AS1, LINC01304, LOC100506474, RPS7, MIR4262, NTSR2, CYS1, KLF11, COQ8A, FBXO11, PGBD5, MYT1L-AS1, PXDN, STPG4, MSH6, TRPC5OS, ARMCX2, PREPL, LRPPRC, TSPAN6, SYTL4,
TNMD, BEX4, TCEAL8, ATL2, BEX2, BEX3, TCEAL9, RAB40A, TCEAL2, TCEAL7, TCEAL5, METAP2, HAL, SOCS5, ELK3, WWP1, EDARADD, LINC00869, LRATD1, MIR5708, STMN2, DEPDC4, SCYL2, MIR331, MIR3685,
IRS4, GAS2L3, CHPT1, SOX11, LRRCC1, XDH, SAXO5, ZNF358, TRIB2, TTC27, KMO, SLC10A5, ZFAND1, IMPA1, OR2T10, GREM2, CLEC4G, PARPBP, SOS1, CD209, SBSPON, CLEC4GP1, OR2T1, COL4A6, OR2T11,
TRIM11, AGMO, SILC1, IL7, GNPAT, LOC149373, SNRPD2P2, EXOC8, SPRTN, LGALS8, PARP1, LINC00570, FMR1, FMR1-AS1, CNIH3, C1orf198, CAPN9, COLEC11, OR2T33, OR2T12, ODC1, SNORA80B, OR2M2, OR2M4, OR2M3,
MIR4261, RRM2, GRHL1, MSC, EPCAM, MIR559, MECP2, KCNF1, PDIA6, CCND2, CMKLR1, CPSF3, ARMCX6, ARMCX3, ALG13, ITGB1BP1, IAH1, MIR4329, ABCG8, LINC01139, PCDH19, PLEKHH2, BEX1, USP44, LTA4H,
CCDC38, LINC00487, PKIA, ZC2HC1A, GRASLND, RPS7P5, MRPS28, CT83, SLC6A14, AGTR2, KCNE5, NXT2, DRP2, BLTP3B, MACROD2-AS1, SNX16, CDK17, ARHGEF18, SLC66A3, PEX11G, MCOLN1, SLC9A7P1, AMDHD1, CHMP4C, KCNK1,
MAP3K21, MIR4427, MIR5700, CEP83-DT, FCER2, TRAPPC5, MCEMP1, KIDINS220, ID2, TRPA1, LOC392232, CLEC4M, OR2T6, RETN, PCP2, PET100, STXBP2, XAB2, ATG4A, OR2M7, OR14C36, NUP62CL, MIR4303, MIR1251, TARBP1,
MIR135A2, TRIM67, FSAF1, MTR, E2F6, TTC13, MIR1182, FAM89A, ARV1, FMR1NB, ATP6V1C2, ENAH, DNAJC27-AS1, MIR4429, LPIN1, LINC01249, RIPPLY1, PLS3, LOC100132891, ZNF704, L1CAM, MIR718, IRAK1, MIR3202-2, MIR3202-1,
TLR5, CCSER1, AGT, DNAH14, ADAM17, SERTM2, CAPN6, AMOT, NXF5, MIR548AD, MIR1277, CNGB3, ACTR6, CRISPLD1, TPD52, REXO1L1P, RBMXL3, ZFHX4, GUCY2F, SPANXB1, SNHG6, SNORD87, ARL13A, TRAM1, MYO1H,
CIMIP5, TMPO-AS1, LOC643770, DISC2, JPH1, EVI5L, C8orf44, VCPIP1, FLJ22184, LYPLA2P2, CAMSAP3, OR2T4, LINC00582, TSNAX, MIR105-2, MIR105-1, MIR767, VXN, SNORA53, LOC100134317, SLITRK4, MYBL1, CCL25, LINC00967, CRH,
TRIM55, RADX, TBC1D8B, RAB39B, CLIC2, MTCP1, CMC4, FUNDC2, BRCC3, GDI1, FAM50A, LAGE3, PLXNA3, SLC10A3, ATP6AP1, DNASE1L1, RRS1-DT, STAB2, TAFAZZIN, SNORA70, RPL10, TMEM187, RSAD2, TTC41P, GAPVD1,
COG2, KCNK12, ACP1, TRPC5, DCX, RTL9, CRIPTO3, SNRPF, MAP4K3, ZCCHC12, IL13RA1, MAGEA1, ZNF275, BGN, TMEM18, NTN4, LINC01115, GALM, SUSD4, STAU2, MIR1827, GOLGA2P5, COPS5, CMPK2, SLC25A5-AS1,
PGRMC1, SLC25A5, PRDM14, SPANXC, LDOC1, TCF24, CSPP1, FLJ33534, LOC286190, LACTB2, TMPO, PPP1R42, CTSO, LINC00486, ACTR3BP2, MIR3123, NR2C1, KRT19P2, MIR492, NDUFA12, PTTG3P, CTXN1, TIMM44, MBOAT2, ACACB,
GABRQ, ZNF678, SLC25A3, RRS1, ADHFE1, EPHX1, GREB1, PWWP3B, RNF128, CLDN2, CEP83, PLGRKT, CTAG2, LINC01299, AVPR2, NAA10, RENBP, ARHGAP4, PDZD4, HCFC1, SSR4, MIR124-2, MIR124-2HG, RABEPK, HSPA5,
ALKAL2, AMMECR1, SNORD96B, LONRF3, NXF3, EML4, TTC7A, RPL35, WDR38, KERA, LUM, EPYC, CCER1, GOLGA1, ARPC5L, ROCK2, ELAVL1, LOC643486, TMEM255A, SOWAHD, UPF3B, ZBTB33, RPL39, SNORA69, RNF113A,
NKAP, NKAPP1, MAGEC3, ADGRD2, NR5A1, RNF144A, VEZT, KLHL13, LINC00632, SOX3, CDR1, ACSL4, DCDC2, LOC286189, MAP10, OLFML2A, GALNT14, PNPLA6, CAPN13, LINC00665, LRRC8E, LINC00251, SGK3, LOC401463, BHLHE22,
SNAPC2, TGFBR3L, C8orf44-SGK3, BABAM2, WWOX, APAF1, IKBIP, MCMDC2, LOC100129034, OBSCN, SULF1, SLCO5A1, TPO, MAGEC2, SPANXN4, UBE2NL, CLLU1-AS1, CLLU1, MIR548I4, PLEKHG7, YWHAQ, FBN3, SMIM9, ARMC1, OR14I1,
POLR3B, DNAJC5B, IKBKG, G6PD, FAM3A, ABCD1, BCAP31, IDH3G, PNCK, PLXNB3, SRPK3, OPN1LW, DUSP9, LYPD8, ARHGEF6, BRS3, CD40LG, MIR934, HTATSF1, FHL1, MAP7D3, ADGRG4, SNORD61, MAGEA8, MSH2,
SH3YL1, LHFPL1, EPAS1, RMDN2, WDR44, ZFP92, DCN, LINC00615, TNFRSF19, SLC7A13, KLHL29, RHOXF1, STEEP1, LAMP2, UBE2A, NDUFA1, ATP1B4, MIR766, MIR181B2, MIR181A2, MIR181A2HG, PRR32, FSHR, MIR510, MIR509-2,
MIR509-1, MIR509-3, MIR890, MIR891A, MIR891B, MIR888, MIR506, MIR514B, MIR507, MIR508, SLITRK2, NCOA2, FATE1, MTMR1, MTM1, WDR64, CYP7B1, MID2, SNORA56, SNORA36A, MIR664B, NEDD1, CETN2, MAGEA3, MMP16,
HPCAL1, MTFR1, PDE7A, NDUFB2, NDUFB2-AS1, ADCK2, SLC6A8, MAPKAP1, CCNQ, MIR2114, MKRN1, SRBD1, LINC00892, GPR101, MMGT1, SLC9A6, RBMX, EOLA2-DT, ZP4, CHRDL1, STMND1, DOCK11, TREX2, SCAI, MAGEC1,
AKAP14, SEPTIN6, NKRF, ABTB3, KIAA1210, PGBD2, SRD5A1P1, ANO4, ESX1, MIR892A, MIR892B, TMSB15B, NEK6, CNGA2, GPR50, MIR4330, VMA21, HMGB3, PABPC5, IDS, TMEM63A, MAP2K7, OR1J4, OR1J2, OR1J1,
OR1L8, OR1N2, OR1N1, OR1L4, OR1L3, OR1L1, PODXL, KDM7A-DT, MRPL42, SOCS2-AS1, SOCS2, DKC1, MAGEA12, MAGEA10, MAGEA4, MIR452, LINC01289, SPANXN3, TSPAN19, SLC6A15, ALX1, PPP6C, DENND2A, PSMB7, LINC01002,
F8, IFNA4, TKTL1, TEX28, DCAF12L1, GGT8P, MIR600HG, MIR600, GPR21, MIR618, STRBP, MIR4699, CT45A6, EOLA2, EOLA1, EOLA1-DT, LOC100130331, MIR3978, ZBTB26, ZBTB6, BTG1, SNORD90, MORN5, NDUFA8, SIPA1L2,
MIR601, CRB2, LHX2, EMD, PBX3, NR6A1, ZIC3, FGF13, CT47A7, CT47A4, CT47A3, CT47A2, CT47A1, CT47A9, CT47A8, GLUD2, CUL4B, CT47B1, CT47A6, CT47A5, CT47A12, CT47A11, CT47A10, SPANXD, KDM7A,
SLC25A43, MIR505, CXorf66, MIR320D2, MIR4717, SNORD60, MIR3677, MIR3180-5, MIR940, BRICD5, RAB26, RNPS1, DNASE1L2, E4F1, MIR4516, ECI1, PGP, MLST8, SLC5A8, MIR514A3, MIR514A2, MRPS33, PLP1, CD99L2, MKRN9P,
FLJ42627, LOC652276, MYF5, MYF6, MIR617, SLC35F3, NTS, OR5C1, OR1K1, OR1B1, OR1L6, OR1Q1, CHRM3, LHX6, MBD3L2, MBD3L3, MBD3L4, MBD3L5, ZNF557, NUDT4, GAB3, LINC00298, RASSF9, LOC100533997, MAGEA5P,
SLC37A3, NOL10, CAD, PTGS1, MRRF, RBM18, OR6B1, OPN1MW, OPN1MW2, VGLL1, SAGE1, PDCL, RC3H2, OR2F1, ERVK13-1, SDC1, OR2F2, SNORA14B, THOC2, MIR504, FGF13-AS1, TOMM20, SH2D1A, MCTS1, C1GALT1C1,
GPR137B, DDX3Y, PKD1, MIR1225, TRAF7, ABCA3, CASKIN1, POC1B-GALNT4, GALNT4, H2BW2, ZCCHC18, LOC286437, SLC25A53, FAM199X, LINC00293, KCTD5, LOC100287846, SPANXN1, PRSS37, OR2A5, RNF151, ZNF598, NPW, SYNGR3, XKR9,
SSBP1, SNORA64, SNHG9, SNORA10, SNORA78, WEE2, DENND11, WEE2-AS1, RPS2, NAV3, CLEC2L, KLRG2, FMC1, RAB9B, LOC100129148, LUC7L2, FMC1-LUC7L2, ARFGEF1, RLIG1, CEP290, TMTC3, ZC3H11D, LOC728084, PDPK1, NTN3,
ATP6V0C, CCNF, AMDHD2, TEDC2, CEMP1, TBC1D24, ABCA17P, MIR3178, GGH, TTPA, YTHDF3, CYP7A1, GABRA4, MSRB1, RPL3L, NDUFB10, ATXN2, FLJ25758, RBM19, UBE2N, CSAG1, EMBP1, GABRE, NHERF2, NTHL1,
MIR4468, IFT56, ZC3HAV1L, TMEM213, RHOU, GALNT2, DNAJA3, ZC3HAV1, TRIM24, SPANXN2, LINC01000, HACD4, LRRIQ1, NRK, SERPINA7, ZNF672, ZNF692, VBP1, FAM131B, ZYX, OR2T34, TMEM139, CASP2, GSTK1, CLCN1,
MIR548H4, FAM110C, TMEM185A, MAGEA11, TSC2, RAB19, TMEM164, MIR548AN, MIR4478, CYP1B1-AS1, ATP2B3, XRCC6P5, TMEM229A, SPAM1, C8orf34, CCZ1B, HTR2C, FGD6, NBAS, AKR1D1, DUSP6, ATP2B1, SRRM2-AS1, PRSS27, OR2A25,
OR2A2, OR2A12, TAS2R4, TAS2R5, TAS2R3, OR9A4, OR2A14, CLEC5A, ATP2B1-AS1, GFER, TAS2R40, AGK, SOFU1, KEL, TRPV5, EPHB6, PASD1, PRRG3, CCDC59, LOC286177, LINC00588, KITLG, LIN7A, ADAM30, FLJ40288,
UBXN2B, SDCBP, MEGF9, CDK5RAP2, TMCC3, MPP1, FAHD1, MEIOB, HS3ST6, INSR, OR6V1, OR6W1P, OR9A2, AMBP, COX7B2, IFNA7, IFNA10, KIAA1549, HMOX2, VASN, NMRAL1, ZNF500, SMIM22, SEPTIN12, DNAAF8,
FANCF, SVOPL, IFNB1, TMEM268, ATP6V1G1, MIR3124, TEX13A, UBN1, TAS2R41, TAS2R60, EPHA1, PPDPFL, RABGAP1, CRIM1, ACSS3, CCDC179, PAK3, GAS2, TBL3, NOXO1, LINC01619, KIF12, MIR455, XIAP, KLHDC10,
RNA5SP244, MIR183, MIR182, MIR96, UBE2H, LOC100129520, CPA2, SSMEM1, TMEM209, MCF2, GGTA1P, F9, LRCH2, NR1H4, NRF1, POC1B, LOC154872, PRSS22, PRSS33, SRRM2, PRSS41, ELOB, ZG16B, PRSS30P, PRSS21,
GTF2A1L, STON1-GTF2A1L, FLYWCH2, TAS2R38, TRPV6, UBN2, SMKR1, IRF5, KCP, LOC100130705, ATP6V1F, CALU, OPN1SW, CCDC136, NBPF7P, REG4, GARIN1A, PHGDH, NSMAF, PSMD5, LOC100288842, LRRC37A5P, GNG10, UGCG, MIR4668,
SHOC1, SUSD1, LINC00254, HAGH, CPA1, MIR335, MEST, CEP41, MESTIT1, NOTCH2, CPA5, TSGA13, COPG2, MIR29A, MIR29B1, MIR3177, LINC00299, IFNA21, LOC643339, LOC100130880, CREB3L2, CORO7, ROGDI, ANKS3, CDIP1,
C16orf96, NUDT16L1, ATP6V0A4, GLIS2, PAM16, MIR490, IFNW1, C16orf89, NAGPA-AS1, NAGPA, MTPN, LUZP6, KLF4, MOXD2P, ADGRE4P, RPS20, SNORD54, SH2D3A, GPR108, TRIP10, SOX17, UBL4A, MOS, TNFSF15, POLE3,
ALAD, HDHD3, DCAF12L2, MIR4470, BSPRY, C9orf43, ASPH, IGFALS, SPSB3, NUBP2, SVIP, SBF1P1, HILPDA, OR4F17, HAUS7, TNFSF14, ZC3HC1, AKR1B1, KLF14, SLC46A2, LOC100128770, BICDL2, THOC6, MMP25, TNFRSF12A,
HCFC1R1, CLDN9, CLDN6, TCEA1, PAQR4, PKMYT1, KREMEN2, FLYWCH1, GREP1, MIR514A1, PREX2, TUBB4A, DENND1C, CRB3, EEA1, ZNF697, CHCHD7, SDR16C5, HSD3B1
